Organism: Mus musculus
Source: Alliance of Genome Resources disease annotations
Evidence codes: IEA electronic annotation

Associated genes (1):
- Trp63 (transformation related protein 63): implicated via orthology, IEA based on TP63 (Hsa)

Disease: bladder exstrophy-epispadias-cloacal exstrophy complex
A physical disorder that is characterized as a spectrum of anomalies involving the urinary tract, genital tract, musculoskeletal system and sometimes the intestinal tract.
Identifier: DOID:0080173
Synonyms: Bladder Exstrophy and Epispadias Complex; BLADDER EXSTROPHY-EPISPADIAS-CLOACAL EXTROPHY COMPLEX; exstrophy-epispadias complex
Parent terms: is a physical disorder; is a Epispadias
Child terms with annotated genes: bladder exstrophy (1)
